# amino acid transmembrane transport (GO:0003333)

Organism: Danio rerio
Source: FishEnrichr library GO Biological Process 2018
Set type: genes annotated to a Gene Ontology biological process

Genes (28):
- si:ch73-352p4
- si:dkey-126h10
- si:dkeyp-120h9
- slc32a1 (solute carrier family 32 member 1)
- slc36a1 (solute carrier family 36 member 1)
- slc36a4 (solute carrier family 36 member 4)
- slc38a10 (solute carrier family 38 member 10)
- slc38a11 (solute carrier family 38 member 11)
- slc38a2 (solute carrier family 38 member 2)
- slc38a3a (solute carrier family 38 member 3a)
- slc38a3b (solute carrier family 38 member 3b)
- slc38a4 (solute carrier family 38 member 4)
- slc38a5a (solute carrier family 38 member 5a)
- slc38a5b (solute carrier family 38 member 5b)
- slc38a6 (solute carrier family 38 member 6)
- slc38a7 (solute carrier family 38 member 7)
- slc38a8a (solute carrier family 38 member 8a)
- slc38a8b (solute carrier family 38 member 8b)
- slc38a9 (solute carrier family 38 member 9)
- slc7a10a (solute carrier family 7 member 10a)
- slc7a10b (solute carrier family 7 member 10b)
- slc7a11 (solute carrier family 7 member 11)
- slc7a5 (solute carrier family 7 member 5)
- slc7a6 (solute carrier family 7 member 6)
- slc7a7 (solute carrier family 7 member 7)
- slc7a8b (solute carrier family 7 member 8b)
- slc7a9 (solute carrier family 7 member 9)
- zmp:0000001267 (zmp:0000001267)
